Disease: Tyrosine Transaminase Deficiency Disease
Species: Homo sapiens
Database: DisGeNET, all sources
UMLS: C0268487
Class: Disease or Syndrome

Score 0.3 or more (3):
TAT FAH HPD

Score 0.1 to 0.3 (1):
TAT-AS1

Score below 0.1, mostly text-mined (3):
- TP63 (tumor protein p63)
- XK (X-linked Kx blood group antigen, Kell and VPS13A binding protein)
- NLRP1 (NLR family pyrin domain containing 1)
